Organism: Xenopus laevis
Source: Gene Ontology annotations
Aspect: molecular function
Evidence codes: IEA electronic annotation

Genes annotated directly (2):
- kars1.L (lysyl-tRNA synthetase 1 L homeolog): enables, IEA
- kars1.S (lysyl-tRNA synthetase 1 S homeolog): enables, IEA

GO term: lysine-tRNA ligase activity
Catalysis of the reaction: ATP + L-lysine + tRNA(Lys) = AMP + diphosphate + L-lysyl-tRNA(Lys).
Identifier: GO:0004824
Synonyms: lysyl-tRNA synthetase activity
Parent terms: is a aminoacyl-tRNA ligase activity
